Organism: Danio rerio
Source: ZFIN single-gene phenotypes, by affected structure or process
Aspect: biological process

Genes whose perturbation gives this phenotype (4):
- etsrp (ETS1-related protein): (disrupted) WT + MO1-etsrp ZDB-PUB-200403-219
- gfi1aa (growth factor independent 1A transcription repressor a): (increased process quality) gfi1aa<szy5/szy5> ZDB-PUB-220202-16
- lclat1 (lysocardiolipin acyltransferase 1): (disrupted) zf528Tg + MO3-lclat1 ZDB-PUB-080414-6
- mib1 (MIB E3 ubiquitin protein ligase 1): (disrupted) mib1<unspecified> ZDB-PUB-070210-29

Further genes annotated to more specific terms (1):
cldn5a

Phenotype: endothelial cell development
The progression of an endothelial cell over time, from its formation to the mature structure.
Identifier: GO:0001885
Parent terms: is a epithelial cell development; part of endothelial cell differentiation
Child terms with annotated genes: establishment of endothelial barrier (1)
